Organism: Mus musculus (genes given as human orthologs)
Source: Harmonizome dataset Allen Brain Atlas Adult Mouse Brain Tissue Gene Expression Profiles
Set type: tissue
Association: gene-tissue associations by differential expression of gene across tissues
Measurement: gene expression by in situ hybridization

High expression (723):
RNF4, DSE, SCAF11, SBF1, DLST, KCTD19, SLC30A8, GTF2F1, HNRNPK, CEL, DUOXA2, PCNX1, CIITA, P4HB, CSTF3, AKT3, FYCO1, MRI1, MICALL1, SUN5, ANAPC16, TACC3, PRSS58, PAF1, SLC34A2,
RAG1, CPB2, GLIS3, LCT, ZBTB16, KNL1, CLPSL2, C12orf57, MAD2L1BP, SENP2, PTGIS, FCGRT, SDCCAG8, NQO2, PIAS2, NR3C2, MAP2K4, EGFL6, RNF141, CLEC12A, TPM3, KRTCAP3, RRAS2, FHIP1A, SNRNP40,
NT5C2, LIPK, CDH9, ZBTB17, TRIML1, SLC38A11, PYGB, SLC6A12, DDX24, CEMIP, FN1, TXNDC2, CAPN13, MOCS3, PCMTD2, ADAM20, CCDC158, PMS2, FOXD1, CKMT2, ELMO2, CES4A, NBEA, PSMD3, DUSP18,
ZNF638, ZPLD1, AEBP1, PIWIL4, PRDM5, OR1M1, KCNG3, B4GALT3, FIZ1, CAMKK1, GARIN1B, LRRC39, PHAF1, CPED1, CALHM5, FCER2, PP2D1, ITM2A, ACOT8, BMP4, SIRAL2, TMCO5A, GRXCR1, SINHCAF, HEBP1,
COL1A1, MRC1, LTBP4, COPZ2, EFNA2, HECA, RPL7, DAPK1, CDC27, LHX4, RHCG, SNAP23, C1QTNF2, PKHD1L1, RPL22, CNGA1, HTRA3, APOA2, RHOH, STAB1, SPATA19, AP3B2, ZC3H7B, LIN37, BPTF,
RNF111, OLFM4, TMEM221, PEX12, SLC8B1, RASSF7, WDR36, PIK3C2G, RAI2, SP6, TCHHL1, ADGRF4, CYBA, ITIH2, MYOC, MMP8, CYSRT1, MYL2, CES3, LRRC25, KLHL42, LDLRAP1, EFCAB7, PRKCE, ATP10B,
CDK14, ZNF449, LRP4, LAMC1, GPS2, CHL1, NR1H3, PTPRE, EFEMP1, ARSI, BMP2, SFRP5, CAB39, CSRP3, TOE1, SP110, SAMD7, NMI, KCNK6, DSC3, MCM6, EYA2, GUCA2A, SMPDL3B, MYADML2,
HAUS3, IL1R1, PROX1, CD93, C7, GNA12, CTSF, ZIC3, ABHD15, FBLN1, ZNF496, HPSE, NTNG2, SETD5, MVP, KHDRBS2, ARL6IP5, SLC26A11, CMKLR2, BTBD7, RAB8B, TAP2, IFI35, RAD51, CCL4,
CREB5, PCGF6, PSD, MAPK3, BEND7, LYST, PLAT, NMNAT1, C2, NSF, ZFP90, FBH1, PRF1, AXL, TNRC6C, SEPTIN12, C16orf95, TOMM40L, CARD11, CNTF, SPNS2, EGFR, SAR1A, ROGDI, RNASE10,
TMEM64, SASH3, CASZ1, ARHGAP30, STRN4, ST6GALNAC3, NEDD8, COLEC12, NAGPA, ABCE1, CTH, PARP14, TASOR, CIP2A, TMOD4, PALLD, DSG1, TAAR9, ZDHHC16, GPN2, TAF2, RPH3AL, NLRP6, ASTL, SLC6A13,
SERPING1, PKIA, BLOC1S4, PROS1, MACC1, TBX22, PGM5, APOA5, SCX, IL24, LYZ, MMD2, SHTN1, LGSN, CPSF6, H2BC17, THBD, AMN, AKAP3, MIOS, CCDC51, SLC27A1, CHD1, TMC6, GTSF1L,
IPPK, PLPPR4, ANKRD53, P2RX1, ANTXR1, GPR141, NET1, UBA2, UCP1, PLD4, AXIN1, NIBAN2, ARHGEF39, NFKBIL1, KCTD4, SALL1, CCDC14, SPATA6, CDH20, ARHGEF16, CPT1C, MITD1, NYX, CNNM1, MXRA8,
RP9, TNFSF15, SORBS1, ZNF35, SLC15A1, TRPC6, PABPC4, OSR1, TNFSF4, ETV2, UACA, CEP128, RXRG, AAMDC, NEUROD6, DAB1, UBE2L6, GON4L, SLC7A11, RARG, PRRG4, LINS1, KIF15, RAB19, MMP10,
TFIP11, SHBG, ACKR5, OR51S1, DIAPH3, MAP3K6, SIX5, EXD2, EIF4E3, AP1S3, ARHGAP28, C1orf185, NUDT17, FAT4, SPATA46, SPTBN1, MFAP5, ITIH5, FGFBP3, C15orf61, TMEM52B, MRRF, AURKC, COL1A2, CFP,
LRTM1, SLMAP, KRT8, DKK1, KCNJ3, OR4D5, SBDS, SLF2, NID1, SHPRH, CSHL1, TNFRSF19, FAM180A, MYLIP, RAP2A, YTHDF3, GLI3, TMPRSS11F, DENND1C, OTUD6A, BRD9, ITK, GCM2, AP3D1, TNMD,
GMDS, ITGB7, DBNDD2, ANKRD65, TCL1A, GEMIN4, PARP10, ZNF648, MAP3K12, SLIT3, NADK, DNM1L, MCOLN2, CD47, SEPTIN6, GNAT1, PEAR1, GRP, CCIN, IGF2, EFTUD2, CCDC121, NDUFS4, JRKL, ECM2,
RSF1, TRIB2, BGN, LAT, RXFP1, ST3GAL1, ACTA2, EDEM2, PALMD, CNN1, OR11L1, CRLF1, CATSPERG, TLE3, MAMDC2, SLC26A4, C16orf90, CCND3, NOP16, BTN2A2, AUTS2, SLC29A4, NT5C1B, PCDH20, EIF3G,
SMO, NEMP2, USP4, RPF1, CWC22, STYK1, COXFA4L3, RP2, CD209, SOAT1, FDX1, RUMY1, PDE6A, SLC22A6, ALX4, CYB5R2, MTFR1L, COL12A1, LLPH, TPRG1, TCEAL9, MAD2L1, SLC13A3, ZC3HAV1, OR8H1,
CIMIP6, QTMAN, C1orf56, GGT7, ADAMTSL1, SGSM2, MEI4, RNF207, RASL10A, CDH19, AMIGO3, GPR65, SLC25A20, CLP1, ARPC5L, SERPINH1, FAM163B, RAD51D, SMARCAD1, CHP2, CA12, KIF23, CATSPERB, ESCO2, GJB2,
FAM89A, CENPE, GABRA5, MIXL1, PROC, LRG1, OVCA2, ZSWIM3, ROBO4, COL23A1, OCLN, ALOX12, COX17, RNF43, PCDHGA3, MATN4, ALOXE3, PRSS22, CLK4, TMEM140, REEP3, F3, LCN6, KYNU, ATF4,
ATP5MC1, IQCF5, ARHGEF7, COL13A1, RNF122, ECHDC2, WBP4, OSBPL11, RAD9B, NUP107, ZNF471, OR13D1, CTRB2, PRXL2C, MYL6, RSPO2, TRIM21, TBCCD1, CTDSP2, INO80, SLCO2B1, MDP1, ISLR2, RGN, CFLAR,
EIF3E, CENPU, CTSA, TMEM255B, DPY19L4, SIPA1L3, TYW1, GJA1, TSSK2, RPGRIP1, DSP, EIF2AK4, TMEM100, LRRIQ1, CCNG1, ZNF691, ACY1, GPR161, RBM10, UQCC6, POLE2, LYSET, DIDO1, ADGRE1, ARHGEF19,
GPR39, MAGT1, IGF2BP2, DCAF6, GMPR2, CPS1, MPP2, TP53I11, SLC26A2, PLCG1, IL17B, ZFPM2, CTSC, SLC39A8, ITGBL1, SMARCE1, HP, GRID1, C11orf86, PIGN, CDH5, PRELID2, DUS3L, PRKD3, HSPB6,
TNFSF12, FUCA1, ALG8, KCNJ6, GPR132, PCDHGA6, OR3A3, CSF2RA, TMA16, ANKRD22, POU4F2, DOK5, LCP2, TGIF2LX, SPIB, PGPEP1, PHF10, PYGL, RAB33A, HAAO, TEX12, LAMP2, CLVS2, NSL1, PDGFRB,
CCDC17, SPIC, FLRT3, PPP6R3, DGKG, PPP1R17, ACOT12, CD6, FAM135B, NPY1R, CSRNP2, SH3GL1, PNRC2, RPS14, SMARCD2, STMND1, ZNF627, SEMA4C, KLHL3, TES, TNFAIP6, C1RL, RPF2, TIFAB, ENPP1,
LEPR, ENG, ARL1, MYLK, TEAD1, WNT5A, DPM1, COMMD3-BMI1, ADAM29, IL9R, FERMT2, ATL3, USPL1, ACOT4, PROZ, OLFML1, CLBA1, PASK, DTX3, MRPL1, SPATA2, SMOC1, SF3A3, MMP21, ARSB,
RIC8A, AADAC, ALPK1, IFT38, SPC24, ACTRT3, OTOG, TDO2, RBP4, TRMT13, ESAM, CHRNE, WFDC8, STK38, OPN1SW, H1-0, RFX3, LY6G6D, CFAP45, C1QC, FBXL5, SLC35A1, PSPC1, SLC16A7, RAPGEF3,
ELL3, HAUS7, CXXC1, STRA8, KCNK10, ISLR, ACTL9, C1QL2, SYCE2, NOX4, AMDHD1, CD14, KANSL1, CTSE, GSTM5, FZD2, WTIP, IL1RAP, C1QA, TOX, GPC4, SLAMF6, FOXH1, TEK, DAPL1,
ADGRD1, CCDC9, PITX3, MMP28, KRT25, LYG1, ATP4B, NOP2, TWIST1, SLC31A2, TEX47, CCDC63, CYP2C8, TLR6, RPL19, MNAT1, B3GNT5, FASTKD5, BRD2, TSNAX, GLT8D2, GPD2, GCAT

Low expression (848):
ZNF503, HMGXB4, GPR75, SH2B2, ITPR3, GHRL, CDH4, DACH2, MRPL19, MSH5, DENND3, NHLRC3, EIF4EBP3, LRRC27, LPCAT1, MBIP, NFAM1, PNPT1, VSX2, LSM3, P2RY14, ELF2, ITGB1BP1, EGF, PDE8A,
TMEM62, E4F1, FOLR2, BPNT2, ATOX1, UXT, PCDHB14, TCEAL7, BATF, PRKAR2A, PLG, WNT3, FASTKD2, PLB1, AANAT, LIN28B, KLHL14, ALOX5, TONSL, WNT8B, NANOG, MRPS2, DRC7, TSSK4, FANCI,
MAPK1IP1L, ABRAXAS2, WDPCP, TIMM23, TIGD4, MAOB, ASB7, NTN3, DMRTA1, TGFBR2, GNB3, KNOP1, AKNAD1, TCF15, NOP9, ZNF654, IBSP, CACNG4, RANBP17, RASSF4, KCNJ14, FAM135A, TMC4, PPP1R3F, BCL2,
CDKL4, PHLPP2, BRME1, SLC61A1, EIF2A, PRSS27, ABT1, TM2D1, ABCC2, DNMT3A, OSTC, ART3, AICDA, RPA2, PATZ1, IFT140, C10orf88, TRIM39, BMP10, LYPLAL1, PYCR2, CFAP69, CLPTM1, PRAP1, DHRS13,
TAS2R16, LRP2BP, SOX5, DNAJB7, CDK15, FMNL3, LOC101929469, TBX2, PRKCH, GLI1, ABCA7, CDH15, MORC2, ZBTB21, BCL2L13, CHST10, ZBTB41, CDKL1, SC5D, FCAMR, TICRR, PACC1, CNR2, CREBZF, MSH2,
FADS3, OR10V1, PRMT3, GPR107, CAMSAP3, MAGEA11, KLHDC9, SPOUT1, MRGPRG, OR51I1, FCN1, SMIM5, ANKRD29, HMCN1, ZNF444, RALA, STAT2, HEXIM2, NUCB1, KANK1, KRT5, AOC2, TTC9C, TEAD4, PIERCE1,
C8orf82, CEP126, PIGB, LSG1, BMPR1B, TMCC2, CXCL3, THUMPD2, LSS, ZC2HC1C, TUBB4A, CFAP54, AKR1B10, DERL3, ATOSB, DIS3, NAT8B, NAV1, TNFRSF10A, ZMPSTE24, SRD5A3, ETFRF1, OXSR1, PBX1, LRRC14,
PITPNM3, ANKRD2, GIMAP4, SLC35D2, HCRT, C2orf42, GTF3A, POLG2, PICK1, CUL4A, TMEM185A, SYCE1, MAPK15, FANCM, TRIM16, PLK3, EIF3F, ELF3, NDUFAF1, COLEC10, UFD1, FNDC9, GABPB1, TNN, FCHSD1,
KIF3A, RNF224, SLC25A25, EPPK1, CTDP1, HIBCH, HPSE2, PRDM4, POLDIP3, NDUFB4, FAM181B, CDR2, FAM170A, GTSF1, SEMA5B, NEK9, FAM170B, ZNF521, ZNF202, JKAMP, C1orf159, DNAJB9, KTI12, MYH10, CLN6,
IRGQ, SIRT4, CAPN3, YTHDC1, UCN3, ANO10, ZSWIM5, PIK3CG, SCRIB, ACLY, SOX13, SYCP3, DRD5, APBB2, SHISAL2B, TPH1, MMP15, SCRN1, ZNF266, ZNF3, ZNF217, CHST7, SFXN1, HMGA1, MIGA1,
PRAF2, SEC24A, ACTL6A, SP8, ADAMTS18, CPNE1, IARS2, RDH16, ACMSD, ACACB, ASB9, E2F3, ATRX, MRPL54, CD72, NGFR, RRAGC, SMYD3, CCDC185, TEKTL1, MRPS11, PBDC1, F7, ZNF454, PPP2R2B,
PCYOX1L, DYDC2, TAF1D, TLR1, H1-3, TFE3, LGR5, DCLRE1B, PGLYRP3, FARSA, PITHD1, FOXI1, CPNE3, CCDC61, TEDC2, SRSF1, MRPS7, MTOR, CEPT1, NRG4, CNOT2, BLTP3B, HACD1, KRT84, NAP1L4,
RND3, KATNBL1, PEMT, STAG2, MVK, ANTKMT, FAM221B, N4BP3, CPTP, NSUN4, DNAH6, PHKG2, ZBTB40, NEIL1, CLDN12, HOXA2, TMEM45A, ANKRD61, DIP2B, SLC5A12, C22orf23, ARHGAP15, LETM2, LANCL3, XCL1,
FUT4, STK10, MIF, KDM4D, PAIP2B, OPN3, UBE2T, DMAC1, GYS1, NR0B2, DRAM1, C2orf81, FPGS, POU4F1, SRXN1, CASC3, LRRC71, SLC1A6, ARL10, SNAPC2, ZNF208, DCUN1D4, OCRL, TCEANC2, HDAC6,
BCL2L12, CALCR, NEURL1B, TRAPPC4, PPCDC, ANKFN1, DCK, PIK3AP1, ORAI1, CHEK2, RNF223, TNS4, CCDC187, SPN, HTATIP2, HMGCLL1, QTGAL, CEBPG, TLR8, CDC50B, TRPM5, NPC1L1, TLX2, POT1, UBE2V2,
NENF, CCDC18, SLC22A2, KAZALD1, ATG2A, PM20D1, MGARP, CERS3, LIN54, PALB2, CALR3, AP1AR, MFAP3L, MMP7, DNAJC24, ZFP30, SLC35A4, CUBN, TMEM127, MRPS25, VARS1, ELOVL7, PCDHB5, SUPT3H, VAPA,
GSR, GPR180, SLC15A4, MRGPRX2, SPIRE2, CKLF, RHOBTB3, NANOS3, RAC2, BCL10, AEN, TMEM86B, TMF1, RAB22A, SGO2, RB1CC1, RRAD, CHIC2, SENP5, FAM228A, SPMAP2, BRICD5, NOC3L, SCAMP3, KIF26A,
PIK3C2A, GATAD1, SLC22A24, POPDC3, SLC30A5, UFSP1, MAN1B1, DKK4, MEIOB, HMMR, TBC1D10C, PRKCSH, CFAP161, IL36A, GIMAP8, CCM2, MRPS33, LRRC8C, COL6A6, MINAR1, LRRC3B, USO1, NUBP1, SNX13, UBR4,
ZC2HC1A, RALB, GABRR1, APMAP, TBX20, ZCRB1, EIF3D, DEPDC7, PEX2, PSMA6, ELAC2, STK32A, PSMB1, EFHC2, BCR, VEPH1, SNRK, PHYKPL, MRPS6, APC2, MAGOHB, DNAJB4, MOGS, C2orf76, GPR143,
TRARG1, MGAT5, BCL6B, DCDC1, PROM1, PARP4, ERI2, SNRNP48, LRCH1, RASA4, EBPL, ASPSCR1, COPS3, PI4K2A, DCT, MINDY1, WDFY4, NGRN, NAF1, SUSD2, DLGAP3, F5, SMG1, MEOX2, OR4K1,
CDC42BPG, GPR6, ATR, HMGXB3, SLFN5, PLIN3, YEATS2, TMED3, CDX4, SPR, MGMT, FRS3, CHSY1, TYW5, PANX1, BIRC5, CRYBA2, SAR1B, EFNA5, OTOP3, FGGY, ZNF592, ANKRD44, SPRTN, OLIG3,
TPMT, MARCHF11, HEBP2, PRPSAP2, ZUP1, FHDC1, CELA2A, LBX1, COX6A1, ZFAND2A, STXBP3, PREX1, ACR, MRPL41, PCBD2, GALNT12, SPDYA, AQP9, CCDC81, NCOA7, AGRN, ADPRH, RBPJ, CNTLN, KCTD8,
BBS1, CENPC, NDUFC2, SLC5A6, GPR62, TBX21, RASGRP3, NME5, BRF2, SCAND1, SIT1, B4GALNT2, KLK6, TIMM17A, MMP1, ESPL1, MVB12A, HCCS, EME1, STRN3, BRS3, MYCT1, SPTSSB, LAMTOR4, FOXN4,
PTRHD1, MEPE, TPP2, BMF, CD3G, ACACA, PSMD1, NHS, PSMB10, AURKB, EXOG, CHMP6, ZFC3H1, HOXC13, KRT18, SLC10A4, PDCD6, FAM53C, SLITRK5, COPS5, FCRL5, TRIM56, CDR2L, POLD4, TBX6,
ZNF511, SLC25A34, IFNLR1, FCF1, CPVL, FAM193A, FBXW2, CEP290, SLC1A4, VCP, ZNF385B, HAUS6, CFAP43, PRPS2, NEUROG1, SIM2, SCN2B, NTAQ1, GTF3C6, PPM1N, MICU2, ACAD11, SMPD1, FDPS, ENPP4,
FAM81B, DENR, XIRP2, NRBP1, PLA2G6, MYORG, SURF2, FARSB, ZBTB7C, TBC1D31, PRIMPOL, CHMP1B, CD300LG, PDCD11, ITSN2, NOXRED1, ARRDC2, OR7C1, KGD4, RGS6, PTPN22, LTO1, GEN1, TRIP11, NMRAL1,
PTPN23, IL1RN, CLEC10A, AKAP6, ODAD3, GPATCH2, PRRC2C, DYNLT4, CENPL, GPR61, MLANA, GLT6D1, PGRMC2, TBK1, JAG2, VWA8, CLUH, STX3, HACD4, ITGA3, CDYL2, GATA1, CTNNAL1, SDF2, MB,
DRC2, C9orf85, GINS1, RASSF6, GOT1, PHB1, ZNF407, SEMA4D, FIS1, RHOC, EPPIN, ESRRB, STX11, GJB1, ABHD4, TAF15, KASH5, FAM185A, LRRC30, SNAPC5, PCSK6, MCTS1, SMIM20, ZC3H12C, MOSPD2,
AQP1, PYROXD2, SCEL, CFAP300, NRIP2, DNMBP, OMG, DHX38, TCP11L1, TAS2R41, MXD3, EIF5A2, WDCP, SNTG2, BBS5, BMX, HTR7, ATP6V1H, SNX29, NME2, CCL17, MLXIP, FAM20C, ALDH1A3, ZNF408,
PRSS50, PFKFB3, CISH, FFAR2, SLC71A1, SPDEF, ARMCX3, ARHGAP23, PIGY, TRIP13, MTAP, NDUFA6, SMIM14, ARHGEF11, DNAH14, MMP13, ZNF707, ARID3A, PYY, GPX3, SGSM3, CD274, ENPP6, TPGS2, PNPLA5,
NKRF, SFRP2, ST6GALNAC1, ZDHHC1, DIPK2A, STAMBPL1, RPL4, ZNF488, TLL2, UFSP2, PLCD4, CEACAM19, SDF4, METTL14, SPG11, SPECC1L, STRIP2, DGCR2, TMEM204, PRSS35, SHLD1, MCM3, TMEM63C, UBE2O, PTRH1,
ESRRG, KAT5, USP27X, DRG1, KLHL9, TMEM72, MRGBP, TASP1, ANKRD11, CORO2A, NT5DC1, TACR2, RGS20, RIC8B, OR2T8, GALNTL5, G6PC2, RIIAD1, FANCA, DNAJC3, TPH2, MORF4L1, TINF2, NDUFA12, SLC35A5,
CIMIP5, FAT1, NEU4, FSTL5, IKBKG, INHBE, RFXANK, APOO, SLC22A3, ITGAM, TUT1, DBH, HIP1R, NAA80, OC90, PDCL3, NSMAF, MARS2, TMEM80, ARID4B, PKN2, DDX27, CCDC54, RETREG1, RALGDS,
RRAGB, CEP89, ZFP1, FOXJ1, LAMP3, BCL2L1, TMEM250, NODAL, BTBD1, TYW3, RNF113A, PAXBP1, GKAP1, PAQR5, UGT8, UBE2D2, MAPK8IP1, APBA3, ITFG2, SIK3, SIRT2, SLC44A2, CDHR3

Gene list: Presubiculum, layer 1
